Cataract autosomal recessive congenital 2
Homo sapiens, Enrichr library Rare Diseases GeneRIF ARCHS4 Predictions

Set type: genes associated with a disease
Resource: https://www.ncbi.nlm.nih.gov/gene/about-generif

Genes (200):
ABCD1, ACIN1, ACTN4, AKAP1, AKT1, AKT1S1, AMDHD2, ANAPC2, ANKRD52, AP1B1, AP2A1, AP3D1, APH1A, ARFGAP1, ATG9A, ATN1, ATP13A1, ATXN7L3, BAG6, BAX, BCAR1, BLTP2, BSG, CAPN15, CAPNS1,
CARM1, CCDC71, CDC34, CDC37, CDC42BPB, CDK16, CENPB, CEP170B, CHMP4B, CHPF2, CLCN7, CLPTM1, CLTB, CLUH, CNOT12, CNOT3, CORO1B, CPTP, CSNK1G2, DAG1, DAPK3, DCAF15, DDX54, DNM2, DUS1L,
DVL1, EIF3B, EIF4G1, ERF, ESRRA, FASTK, FBXL19, FBXW5, FHOD1, FLII, FLNB, GAA, GAK, GANAB, GAS2L1, GCN1, GIPC1, GNB2, GPR137, GRINA, GRN, GTF3C1, HDLBP, HGS, HMGXB3,
HYOU1, ILRUN, INF2, INPPL1, INTS1, IRAK1, ITGB5, KDM5C, KIAA2013, KIF1C, KLC2, KLF16, LAMP1, LMNB2, LONP1, LZTS2, MAFG, MAST2, MBD3, MGAT4B, MINK1, MOGS, MROH1, MYBBP1A, MYO1C,
NACC1, NAGLU, NCLN, NCOR2, NDST1, NECTIN2, NELFB, NEURL4, NFE2L1, NIBAN2, NOMO1, NOP9, NPLOC4, NUCB1, NUMA1, OGDH, OGFR, P4HB, PCNX3, PCYT2, PDXK, PES1, PGAP6, PHRF1, PLCB3,
PLEKHM2, PLXNB2, PNPLA6, POLRMT, PPP1R12C, PRKCSH, PRPF19, PRR12, PRRC2A, PSMD3, PTGES2, PTPA, PTPN23, RAB11FIP5, RAB1B, RAB35, RANGAP1, REXO1, RPS6KA4, RPTOR, RRBP1, SBF1, SCAF1, SCRIB, SCYL1,
SDF4, SEC61A1, SENP3, SEPTIN9, SH3GLB2, SIN3B, SLC12A4, SLC27A4, SLC39A7, SLC4A2, SLC9A1, SMG5, SMPD4, SNRNP70, SORBS3, SPATA20, SPINDOC, STRN4, SUPT5H, SUPT6H, SYMPK, TAOK2, TBC1D9B, TESK1, TMEM129,
TMEM184B, TMEM259, TMEM63B, TPCN1, TRIM28, TRIP10, U2AF2, UBTD1, UPF1, USP19, VAC14, VARS1, VAV2, VCP, VPS37C, WDR81, XAB2, ZC3H7B, ZDHHC5, ZMIZ2, ZNF598, ZNF768, ZNF787, ZNF865, ZSWIM8
